# regulation of cell shape

Organism: Danio rerio
Source: Gene Ontology annotations
Aspect: biological process
Evidence codes: IBA biological aspect of ancestor; IEA electronic annotation; IGI genetic interaction; IMP mutant phenotype; ISS sequence or structural similarity

Any process that modulates the surface configuration of a cell.

Genes annotated directly (10):
- amotl2a (angiomotin like 2a): acts upstream of or within, IGI with ZFIN:ZDB-MRPHLNO-070530-2, ZFIN:ZDB-MRPHLNO-151216-3 PMID:28842668
- amotl2b (angiomotin like 2b): acts upstream of or within, IGI with ZFIN:ZDB-MRPHLNO-070530-2, ZFIN:ZDB-MRPHLNO-151216-3 PMID:28842668
- myh10 (myosin, heavy chain 10, non-muscle): acts upstream of or within, IMP PMID:25446029
- myh9b (myosin, heavy chain 9b, non-muscle): acts upstream of or within, IMP PMID:25446029
- pard3ab (par-3 family cell polarity regulator alpha, b): acts upstream of or within, IMP PMID:28790366
- plxnb1a (plexin b1a): involved in, IBA; IEA
- plxnb3 (plexin B3): involved in, IBA; IEA
- popdc1 (popeye domain cAMP effector 1): involved in, ISS
- stat3 (signal transducer and activator of transcription 3 (acute-phase response factor)): acts upstream of or within, IMP PMID:28222105
- tnika (TRAF2 and NCK interacting kinase a): acts upstream of or within, IMP PMID:16794032

Genes annotated directly: involved in, IBA (12):
rhobtb4, cdc42ep1b, marchf7, msnb, plxnc1, rhoga, cdc42ep5, rhobtb2b, rhobtb1, cdc42ep4b, msna, fam171a1

Genes annotated directly: involved in, IEA (6):
- palm1b (paralemmin 1b)
- plxnb1b (plexin b1b)
- palmdb (palmdelphin b)
- palm2akap2 (PALM2 and AKAP2 fusion)
- palmda (palmdelphin a)
- palm1a (paralemmin 1a)

Identifier: GO:0008360
Parent terms: is a regulation of cell morphogenesis; is a regulation of biological quality
